# miR-34-5p/449-5p (seed GGCAGUG)

Organism: Homo sapiens
Source: TargetScanHuman 8.0
Method: default predictions from seed matches in 3' UTRs; a lower score predicts stronger repression

Members: hsa-miR-34a-5p UGGCAGUGUCUUAGCUGGUUGU; hsa-miR-34c-5p AGGCAGUGUAGUUAGCUGAUUGC; hsa-miR-449a UGGCAGUGUAUUGUUAGCUGGU; hsa-miR-449b-5p AGGCAGUGUAUUGUUAGCUGGC

Cumulative weighted context++ score -0.4 or lower (212):
ABRAXAS2, ACBD3, ADAM10, AL117190.3, ALDOA, AMER1, ANK3, ANKRD52, AP3S2, AREG, ARHGAP1, ARHGAP19-SLIT1, ARHGAP26, ARHGAP36, ASIC2, ATG4B, ATMIN, AXL, BCL2L13, BMP3, BNC2, BRINP1, CA7, CACNB3, CALCR,
CALN1, CAPN6, CBFA2T3, CCNE2, CDIP1, CDK6, CHST12, CORO1C, CPLX2, CR2, CTDSPL, CTNND2, CUEDC1, DCP1A, DDX17, DGKH, DGKZ, DHRS13, DIPK2A, DIXDC1, DLL1, DMAC2L, DMWD, DNAH10OS, DNAJC16,
DNAJC24, DPYSL4, E2F3, E2F5, ELMOD1, EML5, ERGIC1, ESYT3, EVI5L, FAM117B, FAM167A, FAM76A, FGD6, FKBP1B, FLOT2, FOSL1, FOXJ2, FOXP1, FUT8, FUT9, FXYD2, GABRA3, GALNT7, GAS1, GCH1,
GMNC, GNAO1, GNAQ, GPR22, GREM2, GRIN2B, HCN3, HNF4A, HNRNPA1, HOXA13, HSPA1B, HTR2C, IGSF1, INA, ISY1-RAB43, JADE2, JCAD, KCND3, KCNK3, KIAA1210, KIAA1217, KLF4, LDHA, LEF1, LGR4,
LIMD2, LIN54, LMBR1L, LPAR2, LRRC40, LRRC55, LZTS3, MAP2K1, MAP3K7CL, MAPT, MARCHF8, MDM4, MET, MIGA2, MPP2, MYADM, MYCN, NAV1, NAV3, NCEH1, NDST1, NECTIN1, NETO1, NOS1AP, NOTCH1,
NOTCH2, NRIP3, NUMBL, ONECUT2, ORAI3, ORMDL3, OSGIN2, PACS1, PDGFRA, PEA15, PEAK1, PEG10, PER2, PGAP4, PLA2G15, PLAG1, PNOC, POGZ, PPP2R3A, PREB, PRRG3, RAB43, RALGPS2, RAP1GDS1, RCAN1,
RDH11, RGS17, RIC8B, ROCK1, RPS6KA4, RPS6KL1, RRAGC, RRAS, RSPO4, RTN4RL1, RTTN, SAMD12, SATB2, SCN2B, SDK2, SEPTIN3, SERPINF2, SGPP1, SGSM2, SHISA7, SIDT1, SLC23A3, SLC25A27, SLC30A3, SMIM15,
SMIM30, SNTB2, SNX15, SPRN, STK38L, STRN3, STX1A, SURF4, SYT1, TBCK, TGIF2, TMED8, TMEM126B, TMEM184B, TMEM200B, TMEM250, TMUB2, TPD52, TRANK1, TRARG1, TSN, TSPAN18, TTC19, UBP1, VAMP2,
VAT1, VPS37B, VPS4A, VTI1B, WASF1, XYLT1, ZCCHC17, ZDHHC16, ZDHHC17, ZNF281, ZNF282, ZNF304

Score from -0.4 to -0.2 (335):
LRRTM2, CREB5, MAP1A, MBD6, BMP8B, TMEFF1, WDR91, B4GALT2, MLLT1, CNTNAP2, RNF34, ARID4B, BCL2, SHANK3, MGAT5B, CDC37, SNAP25, GLRA3, TRIM41, MYRIP, HK1, ZC3H4, ITGB8, ZBTB46, TENT5A,
MLLT3, CAMSAP1, UNC13C, F2RL2, PGAP2, PCDH1, DAGLA, PARP15, TMOD2, TAF4B, PHF19, FRK, ACSL1, SPCS2, ASB1, ARID4A, SHOC2, FOXN2, KCNQ3, PLEKHH2, ARSJ, NMT2, AGAP2, FRMD4A, RASGRP4,
ELL2, FAM133A, CLOCK, SLCO3A1, PDE7A, AFF4, MRAS, SLC27A4, TOM1, METAP1, RTF1, FBXO10, NR4A2, LMAN1, ZNF207, SLC38A12, NCOA1, CAMK4, PRKACB, SUPT6H, ZMYM4, TOB2, ATXN7L3B, ANKS1A, CBFB,
KMT2D, ANP32B, RORA, CAPN5, ATXN7, PGM1, FAM81A, GK5, LCMT2, NFE2L1, SRR, CACNA2D1, CELF3, SLC4A7, CHMP7, INHBB, ST8SIA3, TMEM164, LHX9, FKBP9, CRTC1, PPP4R2, RAP1GAP, MTA2, LIN28A,
PPP1R11, CTRC, SMTNL2, SLC5A3, ARHGAP44, AGO4, LMAN2L, RFX3, SEMA4F, HYCC2, POMGNT1, B3GAT1, COPS7B, TOX, CASP2, VWA5B2, MPPED2, TNKS, LRRC7, ZC3H12B, MCFD2, CTTNBP2NL, SPRY1, TP73, CACNB1,
C2CD4A, PIP5K1A, PDCD4, ITSN1, PAG1, ADO, EVX2, TSPAN14, GOLPH3L, GNAI2, TTPAL, CERS6, LYSET, NRN1, MSANTD3-TMEFF1, ATP1A2, KITLG, STX17, PSD3, FAT3, ZNF275, LGI1, POU3F3, ADD2, ZDHHC23,
SNX30, CHD1, PGRMC2, C22orf23, RNF44, TGFBRAP1, ACSL4, WSCD2, SLC44A2, MGAT4A, HDAC1, CTDSP2, ADK, APH1A, NRXN2, SLC4A5, TNRC18, GABBR2, VPS37A, FBXO30, SEMA4C, PHF24, PDSS1, SEMA5B, TMCC3,
PALLD, AAGAB, TM9SF3, SLC2A13, TBC1D13, ANK2, SYT9, GRM7, SATB1, DBNL, CCND1, LYPLAL1, FOXP2, PPP3R1, PARD6B, OXSR1, KCNH7, ALCAM, MTMR9, USF1, C1QL3, SLC6A17, SIX3, ATG9A, C3orf70,
MTUS1, GPR158, ZIC5, DNAJB1, CNTN2, PPP1R16B, TANC2, KLF7, CDH4, DAAM1, HECW2, MTCL1, AP1B1, JMJD1C, CREB3L1, CADM4, DCX, CES4A, UNC45A, WTAP, BRPF3, PPM1L, PDE4B, FOXG1, RAE1,
MAGT1, PURB, UBE2G1, ESRRA, PPP1R10, DRC7, BAZ2A, TMEM52B, PEX5L, GHDC, RALGDS, RANBP10, SP2, RET, CCDC85A, MCTP1, SPRY3, ABTB3, TCF12, PPM1A, HNF4G, RAB21, GPR85, TMEM25, ADGRG2,
UHRF2, AL163636.6, IKZF1, MYH9, CSMD1, GPR12, CDKN1C, PRPF38B, CDC25A, MIDEAS, TRAFD1, SVOP, GPC6, PAN3, SIPA1, AMER2, POU2F1, CNOT6L, TANGO2, RALY, ERN1, SVIP, IGFBP3, PTPRM, TMEM109,
PROX1, IL6R, YY1, PKIA, CNTNAP1, NDC1, NAA50, NAPEPLD, FAM131B, ZNF641, SGTA, RARB, POFUT4, THSD4, CSF1R, KCNN3, PTPN4, SRPRA, INPP5K, PPARGC1B, PODXL, ZNF579, PGF, TRIM67, AGTRAP,
RELN, GORASP2, SLC12A2, JAG1, PRKD1, KDM7A, FNDC8, SLC6A1, NPNT, TAF5, FOSB, SNX12, ARPIN-AP3S2, MCIDAS, DCAF7, PKP4, UQCC6, LHX2, PAX5, CACNA1E, SIDT2, SCN1A, RHOV, SOX4, KLC2,
MYOCD, STAC2, CFAP418, SDHC, PLOD1, SEMA4B, CCDC88A, ADIPOR2, OTUD3, LONRF3

Score weaker than -0.2, or not scored (206):
ABR, ACOT11, ACTR1A, ACVR2B, ACVRL1, ADAM11, ADAM22, ADAT2, ADCY5, ADGRL1, AFF3, AHCYL2, AHSA2P, AIDA, ARMC7, ARPC4-TTLL3, ARPP19, ASPHD2, ATOH1, ATXN7L1, ATXN7L3, BCL11B, BCL9L, C6orf120, CACNA2D2,
CACNG2, CASTOR2, CASTOR3P, CD47, CDS2, CERS4, CLCN3, CNOT6, CNTD1, COL12A1, CPD, CPEB2, CREBRF, CRHR1, CSNK1G1, CTNND1, CYB561D1, DAB2IP, DCAF11, DGKI, DOCK3, DOK6, DORIP1, DSEL, EEA1,
EHD4, EMC3, EMX1, EPN2, ERC1, ERP44, FAT2, FAT4, FBXO41, FNDC3B, FOXN3, FRMD5, G3BP1, G6PC3, GAB1, GABRB1, GALNT10, GATAD2B, GDAP1L1, GFRA1, GIGYF1, GLCE, GMFB, GPR26, GPX8,
GRAP2, GRHL2, GRHPR, GRID1, GSG1, HCFC2, HMGB1, HOOK3, HPX, HS2ST1, HSBP1, INO80, IPO11, IQGAP3, IRF2BP2, JPH3, KCTD16, KIAA0753, KLHDC8A, KREMEN1, LINC02694, LMNB2, LMTK3, LOXL3, MAP4K4,
MAZ, MFSD6, MINAR1, MLEC, MMAB, MON2, MRPL3, MRPL52, MSL2, MYO18A, NABP1, NEDD4L, NEK9, NEUROD2, NSD1, OTUD7A, PAOX, PARP8, PCNX1, PDE3A, PDE7B, PDK3, PDXK, PIP4P2, PITPNC1,
PITPNM2, PLCG1, POFUT1, POLR3H, PPFIA1, PPP4R1L, PPP6C, PTCHD1, PTPRD, QNG1, RAB11FIP4, RAB4A, RALGPS1, RBCK1, RGMB, RGS7BP, RIMS3, RNF152, RNF213, RRAGD, RWDD1, SAR1A, SBK1, SCML2, SEC16A,
SEH1L, SERPINE1, SHE, SHKBP1, SLC2A4RG, SLC7A2, SLC7A6, SLC8A1, SMAD4, SNAP29, SOCS4, SPEN, SPOUT1, SPRED1, SPTBN2, SYNJ1, SYVN1, SZRD1, TASOR, TBC1D25, TBC1D30, TBL1XR1, TFCP2L1, TFDP2, THAP1,
THRA, THTPA, TM7SF3, TMEM134, TMEM216, TMEM255A, TMEM97, TNPO3, TNRC6B, TRIM13, TRIM44, TRPM3, TSLIG2, UBN2, UCK2, USP24, USP31, VCL, WAC, WDR37, WHAMM, WNT1, XPO5, YTHDC1, ZBTB20,
ZER1, ZFHX4, ZNF423, ZNF593, ZNF644, ZSCAN29
